Gene list: phosphataselike
Species: Homo sapiens
Database: Harmonizome dataset GeneRIF Biological Term Annotations
Set type: biological term
Association: gene-biological term associations from literature-supported statements describing functions of genes
Measurement: association by literature curation

Genes (7):
INPPL1, MIR100, CTDSPL, PTPRN, BCAP31, ACP6, HACD2
